RAB3IL1 (Homo sapiens): relations recorded in curated interaction databases

RAB3IL1 interacts with AMOT (IntAct/BioGRID) [PMID 26186194, 28514442, 33961781]; AMOTL1 (BioGRID) [PMID 26186194]; AMPD2 (BioGRID) [PMID 33961781]; ATG4C (IntAct/BioGRID) [PMID 26186194, 28514442, 33961781]; C14orf119 (IntAct/BioGRID) [PMID 32296183]; C2orf68 (IntAct/BioGRID) [PMID 32296183]; CCDC102A (IntAct/BioGRID) [PMID 26186194, 28514442, 33961781]; CCDC57 (IntAct/BioGRID) [PMID 25416956]; CHCHD3 (IntAct) [PMID 31515488]; COG6 (IntAct/BioGRID) [PMID 32296183]; CTDSP1 (IntAct/BioGRID) [PMID 32296183]; CYRIB (IntAct/BioGRID) [PMID 28514442, 33961781]; CYSRT1 (IntAct/BioGRID) [PMID 32296183]; EIF1AX (BioGRID) [PMID 26186194]; EXOC8 (IntAct/BioGRID) [PMID 19060904]; FHL5 (IntAct/BioGRID) [PMID 32296183]; GDF5 (IntAct/BioGRID) [PMID 28514442, 33961781]; GNB2 (BioGRID) [PMID 33961781]; GPX1 (BioGRID) [PMID 33961781]; HSF2BP (IntAct/BioGRID) [PMID 32296183]; IP6K1 (BioGRID) [PMID 11516400]; KLHDC10 (BioGRID) [PMID 33961781]; KRT34 (IntAct/BioGRID) [PMID 32296183]; KRT40 (IntAct/BioGRID) [PMID 25416956]; KRTAP6-3 (BioGRID) [PMID 32296183].
RAB3IL1 interacts with MAP3K1 (BioGRID) [PMID 25260751]; MB21D2 (IntAct/BioGRID) [PMID 27173435]; MLLT1 (BioGRID) [PMID 33961781]; MTUS2 (IntAct/BioGRID) [PMID 25416956, 31515488, 32296183]; NBPF19 (BioGRID) [PMID 32296183]; NOTCH2NLA (IntAct/BioGRID) [PMID 25416956, 31515488, 32296183]; NOTCH2NLC (IntAct) [PMID 32296183]; NUDT18 (IntAct/BioGRID) [PMID 16189514, 19060904]; ODF2 (BioGRID) [PMID 26186194, 33961781]; OPTN (IntAct/BioGRID) [PMID 26186194, 28514442, 33961781]; PDLIM7 (IntAct/BioGRID) [PMID 27173435]; PPFIA3 (IntAct/BioGRID) [PMID 26186194, 28514442, 33961781]; PPIL4 (IntAct/BioGRID) [PMID 26186194, 28514442]; PSMA3 (IntAct/BioGRID) [PMID 25416956]; RAB11A (IntAct/BioGRID) [PMID 16189514, 31515488, 34079125]; RAB3A (IntAct/BioGRID) [PMID 32296183]; RAB3IP (IntAct/BioGRID) [PMID 16189514, 19060904, 25416956, 26186194, 27173435, 28514442 and 1 more]; RAB8A (IntAct/BioGRID) [PMID 26186194, 26918858, 28514442]; SATB2 (IntAct/BioGRID) [PMID 25416956]; STX1A (IntAct/BioGRID) [PMID 32296183]; SUGP2 (IntAct/BioGRID) [PMID 26186194, 28514442, 33961781]; SYCE1 (BioGRID) [PMID 33961781]; TIGD7 (IntAct/BioGRID) [PMID 25416956]; TIPARP (BioGRID) [PMID 35439318]; TMEM102 (IntAct/BioGRID) [PMID 26186194, 27173435, 28514442, 33961781].
RAB3IL1 interacts with TRAPPC1 (IntAct/BioGRID) [PMID 27173435]; TRAPPC10 (IntAct/BioGRID) [PMID 27173435]; TRAPPC2L (IntAct/BioGRID) [PMID 27173435]; TRAPPC3 (IntAct/BioGRID) [PMID 27173435]; TRAPPC4 (IntAct/BioGRID) [PMID 27173435]; TRAPPC9 (IntAct/BioGRID) [PMID 27173435]; TTC7B (IntAct/BioGRID) [PMID 32296183]; UBA1 (IntAct) [PMID 25260751]; UBE2N (IntAct) [PMID 25260751]; UBE2V1 (IntAct) [PMID 25260751].